Organism: Mus musculus
Source: MSigDB 2026.2.Mm, Mammalian Phenotype Ontology

Members (46):
Adgrg3, Cd79b, Bach2, Akap13, Cd22, Lrrc8a, Map3k14, Nfkbia, Ighm, Blnk, Bcl3, St6gal1, Btk, Bmal1, Pdia6, Sh2d1a, Duoxa2, Mtor, Plcg2, Sh3bp2, Fas, Lyn, Card11, Erg, Gmds,
Tnfsf13b, Syk, Cttnbp2, Sppl2a, Dsg3, Pepd, Arpc1b, Nfkb2, Npy1r, Hax1, Tnfrsf13c, Arid3a, Atp11c, Kdelr1, Fnip1, Paxx, Cog6, Zbtb1, Son, Lta, Spns2

Set: MP_DECREASED_TRANSITIONAL_STAGE_B_CELL_NUMBER
reduced number of immature B cells of an intermediate stage between the pre-B cell stage and the mature naive stage; transitional B cells express surface immunoglobulin, and are subject to the process of B cell selection
Exact source: MP:0008190
